# AACAUGG

Organism: Rattus norvegicus
Source: miEAA, miRBase Seed family mature

microRNAs (1):
- rno-miR-218a-1-3p
